trans-Golgi network transport vesicle
Rattus norvegicus, Gene Ontology annotations

A vesicle that mediates transport between the trans-Golgi network and other parts of the cell.

Identifier: GO:0030140
Synonyms: TGN transport vesicle; trans-Golgi network constitutive secretory pathway transport vesicle
Parent terms: is a Golgi-associated vesicle; is a transport vesicle; is a clathrin-coated vesicle
Child terms with annotated genes: trans-Golgi network transport vesicle membrane (20)
Aspect: cellular component
Evidence codes: IBA biological aspect of ancestor; IDA direct assay; IEA electronic annotation; ISO sequence orthology; ISS sequence or structural similarity

Genes annotated directly (6):
- Gopc (golgi associated PDZ and coiled-coil motif containing): is active in, IBA | located in, ISO
- Lyz2 (lysozyme 2): located in, IDA PMID:9208328
- Rab14 (RAB14, member RAS oncogene family): located in, IDA PMID:15004230
- Rab8a (RAB8A, member RAS oncogene family): is active in, IBA | located in, IEA; ISO
- Spg21 (SPG21 abhydrolase domain containing, maspardin): is active in, IBA | located in, ISS; ISO
- Tmed10 (transmembrane p24 trafficking protein 10): located in, ISS

Genes annotated directly: located in, IEA; ISO (4):
Igf2r, Rab27b, Slc2a4, Steap2

Genes annotated directly: located in, ISO (4):
- Atp7a (ATPase copper transporting alpha)
- Clrn1 (clarin 1)
- Furin (furin (paired basic amino acid cleaving enzyme))
- Sort1 (sortilin 1)

Genes annotated directly: is active in, IBA (4):
- Rab12 (RAB12, member RAS oncogene family)
- Rab13 (RAB13, member RAS oncogene family)
- Rab8b (RAB8B, member RAS oncogene family)
- Tgoln2 (trans-golgi network protein 2)

Further genes annotated to more specific terms (20):
AC105531.1 Aftph Ap1b1 Ap1g1 Ap1g2 Ap1m1 Ap1m2 Ap1s1 Ap1s2 Ap1s3 Ap2b1 Ap4b1 Clba1 Clta Cltb Cltc Nrgn Rassf9 Slc18a3 Synrg
